Gene list: Signaling by FGFR3
Species: Homo sapiens
Database: Harmonizome dataset Reactome Pathways 2024
Link: https://reactome.org/PathwayBrowser/#/R-HSA-5654741
Set type: pathway
Association: protein-pathway associations from curated pathways
Measurement: association by literature curation

Genes (40):
UBC, FGF23, GALNT3, KRAS, FGF5, PPP2CA, PPP2CB, SPRY2, RPS27A, FRS3, PLCG1, FGF18, FRS2, HRAS, FGF2, UBA52, PIK3R1, GRB2, UBB, FGF9, NRAS, PTPN11, BRAF, CBL, FGF17,
FGF16, FGF8, MAPK3, FGFR3, FGF20, MKNK1, PIK3CA, SRC, MAPK1, PPP2R1A, GAB1, SOS1, FGF4, SHC1, FGF1
